Set: Ammonia
Organism: Homo sapiens
Source: Harmonizome dataset HMDB Metabolites of Enzymes
Set type: metabolite
Association: protein-metabolite associations by manual literature curation
Measurement: association by literature curation
Link: http://www.hmdb.ca/metabolites/HMDB00051

Genes (82):
- LOXL2 (lysyl oxidase like 2)
- MAOA (monoamine oxidase A)
- GLS (glutaminase)
- CTPS1 (CTP synthase 1)
- APOBEC3F (apolipoprotein B mRNA editing enzyme catalytic subunit 3F)
- GCSH (glycine cleavage system protein H)
- CTH (cystathionine gamma-lyase)
- ADA2 (adenosine deaminase 2)
- DDO (D-aspartate oxidase)
- TGM6 (transglutaminase 6)
- GNPDA2 (glucosamine-6-phosphate deaminase 2)
- RHCG (Rh family C glycoprotein)
- KYAT3 (kynurenine aminotransferase 3)
- PNPO (pyridoxamine 5'-phosphate oxidase)
- NIT2 (nitrilase family member 2)
- KYAT1 (kynurenine aminotransferase 1)
- AMPD2 (adenosine monophosphate deaminase 2)
- SCLY (selenocysteine lyase)
- TGM2 (transglutaminase 2)
- AMT (aminomethyltransferase)
- PADI3 (peptidyl arginine deiminase 3)
- APOBEC3G (apolipoprotein B mRNA editing enzyme catalytic subunit 3G)
- DPH6 (diphthamine biosynthesis 6)
- PADI4 (peptidyl arginine deiminase 4)
- APOBEC3D (apolipoprotein B mRNA editing enzyme catalytic subunit 3D)
- HMBS (hydroxymethylbilane synthase)
- GNPDA1 (glucosamine-6-phosphate deaminase 1)
- PADI2 (peptidyl arginine deiminase 2)
- GDA (guanine deaminase)
- FTCD (formimidoyltransferase cyclodeaminase)
- IL4I1 (interleukin 4 induced 1)
- GMPR (guanosine monophosphate reductase)
- BTD (biotinidase)
- PADI1 (peptidyl arginine deiminase 1)
- ADAT1 (adenosine deaminase tRNA specific 1)
- TGM1 (transglutaminase 1)
- QPCT (glutaminyl-peptide cyclotransferase)
- PADI6 (peptidyl arginine deiminase 6)
- APOBEC3H (apolipoprotein B mRNA editing enzyme catalytic subunit 3H)
- APOBEC3A (apolipoprotein B mRNA editing enzyme catalytic subunit 3A)
- SDS (serine dehydratase)
- GMPS (guanosine monophosphate synthase)
- CPS1 (carbamoyl-phosphate synthase 1)
- QPCTL (glutaminyl-peptide cyclotransferase like)
- DAO (D-amino acid oxidase)
- ASRGL1 (asparaginase and isoaspartyl peptidase 1)
- PHYKPL (5-phosphohydroxy-L-lysine phospho-lyase)
- GLUD2 (glutamate dehydrogenase 2)
- AOC2 (amine oxidase copper containing 2)
- GLUD1 (glutamate dehydrogenase 1)
- CTPS2 (CTP synthase 2)
- ASPG (asparaginase)
- RHAG (Rh associated glycoprotein)
- ETNPPL (ethanolamine-phosphate phospho-lyase)
- TGM4 (transglutaminase 4)
- AMPD1 (adenosine monophosphate deaminase 1)
- FAAH (fatty acid amide hydrolase)
- AICDA (activation induced cytidine deaminase)
- RHBG (Rh family B glycoprotein)
- CDA (cytidine deaminase)
- AMPD3 (adenosine monophosphate deaminase 3)
- TGM7 (transglutaminase 7)
- AOC3 (amine oxidase copper containing 3)
- MAOB (monoamine oxidase B)
- UPB1 (beta-ureidopropionase 1)
- SRR (serine racemase)
- ASPDH (aspartate dehydrogenase domain containing)
- TGM5 (transglutaminase 5)
- HAL (histidine ammonia-lyase)
- GMPR2 (guanosine monophosphate reductase 2)
- APOBEC3B (apolipoprotein B mRNA editing enzyme catalytic subunit 3B)
- TGM3 (transglutaminase 3)
- SDSL (serine dehydratase like)
- LOX (lysyl oxidase)
- APOBEC3C (apolipoprotein B mRNA editing enzyme catalytic subunit 3C)
- GLUL (glutamate-ammonia ligase)
- DCTD (dCMP deaminase)
- GLS2 (glutaminase 2)
- CAD (carbamoyl-phosphate synthetase 2, aspartate transcarbamylase, and dihydroorotase)
- ADA (adenosine deaminase)
- F13A1 (coagulation factor XIII A chain)
- FAAH2 (fatty acid amide hydrolase 2)
